# FIBP

Organism: Homo sapiens
Source: Harmonizome dataset Pathway Commons Protein-Protein Interactions
Set type: interacting protein
Association: protein-protein associations from low-throughput or high-throughput protein-protein interaction data
Measurement: association by data aggregation

fibroblast growth factor (acidic) intracellular binding protein. Acidic fibroblast growth factor is mitogenic for a variety of different cell types and acts by stimulating mitogenesis or inducing morphological changes and differentiation. The FIBP protein is an intracellular protein that binds selectively to acidic fibroblast growth factor (aFGF). It is postulated that FIBP may be involved in the mitogenic action of aFGF. Two transcript variants encoding different isoforms have been found for this gene. [provided by RefSeq, Jul 2008] (NCBI Entrez Gene Database, 9158)

Genes (42):
C2CD5, CDK3, CCNB1, CCT3, CSNK2B, CDK5, CCNA2, STIP1, AP4B1, CDK5R1, HSP90AA1, CCND2, FGF1, CCT4, CSNK2A1, RNF32, CDKN1B, MIF, CABLES1, HSP90AB1, GSK3B, UBC, APP, CLEC2L, CCT7,
TRAP1, CCT6A, TMEM94, CCT2, CDKN1A, EIF6, OGT, GEMIN4, CCT8, CCT5, CDK18, GLUD1, CABLES2, DCLK3, CCND3, FGFBP1, TCP1

Link: http://www.ncbi.nlm.nih.gov/gene/9158
